Organism: Candidozyma auris
Source: Gene Ontology annotations
Aspect: molecular function
Evidence codes: IEA electronic annotation

Genes annotated directly (1):
- CJI97_001274: enables, IEA

GO term: dihydroneopterin aldolase activity
Catalysis of the reaction: 2-amino-4-hydroxy-6-(D-erythro-1,2,3-trihydroxypropyl)-7,8-dihydropteridine = 2-amino-4-hydroxy-6-hydroxymethyl-7,8-dihydropteridine + glycolaldehyde.
Identifier: GO:0004150
Parent terms: is a aldehyde-lyase activity
